IL5
Homo sapiens, miEAA, miRTarBase mature

microRNAs (17):
- hsa-miR-1237-3p
- hsa-miR-6762-3p
- hsa-miR-647
- hsa-miR-3662
- hsa-miR-4279
- hsa-miR-6842-3p
- hsa-miR-6868-3p
- hsa-miR-9-5p
- hsa-miR-8063
- hsa-miR-335-5p
- hsa-miR-454-5p
- hsa-miR-4691-5p
- hsa-miR-4772-3p
- hsa-miR-6792-3p
- hsa-miR-519d-5p
- hsa-miR-604
- hsa-miR-1248
